Organism: Homo sapiens
Source: ChEA3 tissue library, skin
Content: genes co-expressed with the factor in samples of this tissue

Co-expressed genes (300):
POU5F1, CBX2, RCOR2, CAMKV, SALL2, PHF21B, TUBB2B, PDZD4, KCNQ2, IGF2BP1, FGFBP3, AZGP1P2, KIF5C, CRABP1, NKAIN1, ADD2, FAM131B, LIN28B, KLHL23, ZIC2, ZIC5, CRMP1, PDE9A, CACNG5, BRSK2,
CENPVL1, RP11-141O19.1, ZDHHC22, CALB1, LRRN1, TRIM24, ZIC3, PROM1, TMEM132B, SHD, RIMS4, KIF1A, ARID3B, GAL3ST3, SEPHS1, WSCD1, SALL4, TAFA4, TMEM121B, SYT6, VRTN, CNTNAP2, MEX3A, KIRREL2, CACNG7,
TRIM71, USP44, ZNF423, PODXL2, ACVR2B, IGFBPL1, CCDC177, NIPSNAP1, SYT1, RCN2, SNRPN, MSX2P1, ENTREP2, GALNT17, MAGEL2, NLGN3, LIM2, PODXL, FIGNL2, CRIP3, OGDHL, ZSCAN10, RP11-132A1.6, CELSR3, UNC5D,
TCN2, CECR2, LIN28A, OTX2, NMRK2, YBX2, GPC4, CBS, GABRB3, PROKR1, RHBDL3, SCN4A, ALPL, SEPTIN3, JPH3, CRIPTO, PLPPR3, CNMD, COL26A1, HRH3, PPM1E, DPYSL3, MSH2, UNC13A, NXPH1,
PHC1, SLC7A3, GLDC, TMEM178B, PSIP1, SINHCAF, CENPV, RP11-554D14.2, ADCYAP1R1, ENHO, TMEFF1, TUNAR, VENTXP2, LAPTM4B, EFNA2, BEND4, JPH4, C16orf96, PHC1P1, COL2A1, NUP210, TERF1, CLDN6, CRYGEP, RP1-302G2.5,
KLKB1, LARP7, IGDCC3, MSANTD3-TMEFF1, GRID2, ZDHHC19, CHST4, NXPH2, TOX3, HIC2, LRIG1, NR6A1, TMEM151B, FZD5, CCDC92B, CKB, KCNG3, NASP, KCNH2, SYT3, L1TD1, PTPRD, LRRC3B, RBPMS2, C13orf42,
N4BP3, ADGRL2, BNIP3P9, IL17RD, CHST8, TEAD2, JARID2, PRR36, NLGN4X, PVALB, KDM1A, IGF2BP3, FGFR4, DNMT3B, HDAC2, STRBP, ANKRD24, BTBD17, IGLON5, GRIK5, ZFP42, C19orf84, AASS, KLHDC7A, MSI1,
LRFN2, SMO, SULT4A1, MCRIP2P1, DPPA4, BCL9, ARVCF, SLC2A3, VASH2, ADCY5, SYT4, IGFBP2, PALM3, GDF3, GPR19, AKAP1, PABPC1L2B, PATZ1, LHFPL4, PIPOX, CYP26A1, NUDT10, SCAMP5, CALCR, SCG3,
SPSB4, EPHA8, CTD-2561J22.2, KDR, CRISPLD1, PLCH1, SMPDL3B, UOX, UCMA, PDYN, SOX3, EPHA7, GABRA5, FREM2, POLR3G, CRYBB1, PRKCG, LINGO1, VWDE, APELA, HES3, ZMYM3, ABI3, BRSK1, MGAT3,
RAB15, TCF3, RAC3, ITLN2, CACNA2D2, LPCAT1, PRDM14, FAM171A2, ANOS1, IGSF21, RNF2P1, ETV4, RP4-640E24.1, SLC16A1, DPEP3, TRIM28, NELL2, CD200, LRRC4B, PURG, CACNA1I, AF165138.7, PRSS50, RP5-1155K23.4, CHST13,
MARCKSL1, LL0XNC01-16G2.1, GPC2, ZNF48, NLN, ZBTB12, FAM220CP, RND2, ASB12, NNAT, MYCN, SYT2, LY6L, AIF1L, HCN4, RPRM, EHMT2, SEMA5B, GDF1, ATP1A2, PARP1, TENM3, RP11-364B14.3, PRSS44P, RAB17,
SNAI3, TEK, HPCAL4, UGP2, RASL11B, MMD2, RP11-240B13.2, PTPRZ1, PRM1, AMBP, TET1, FZD3, GET1P1, LMNB1, JAKMIP2, FIMP1, GH2, HTR1A, TSPAN33, MSH6, ATP1A3, ANKRD34B, TACR3, TTBK1, KLHL14

Transcription factor: SOX2 (SRY-box transcription factor 2)
